# congenital amegakaryocytic thrombocytopenia 2

Organism: Xenopus tropicalis
Source: Alliance of Genome Resources disease annotations
Evidence codes: IEA electronic annotation

A thrombocytopenia characterized by thrombocytopenia with progression to pancytopenia, aplastic anemia, and bone marrow failure that has material basis in homozygous mutation in the THPO gene on chromosome 3q27.

Associated genes (1):
- thpo (thrombopoietin): implicated via orthology, IEA based on THPO (Hsa)

Identifier: DOID:0061002
Synonyms: CAMT2
Parent terms: is a congenital amegakaryocytic thrombocytopenia
